Gene set: HCC1143
Species: Homo sapiens
Database: Harmonizome dataset CCLE Cell Line Gene Mutation Profiles
Description: disease: primary ductal carcinoma (Cell Line Ontology, CLO_0003630)
Set type: cell line
Association: gene-cell line associations by mutation of gene in cell line
Measurement: gene mutation by hybrid capture sequencing

Genes (97):
MEF2A, CSPP1, TP53, FN1, PRKDC, GUCY2C, PPP1R3A, CTBP2, NR1H2, CLTCL1, MYH1, PRKAA1, TIAM1, FGFR2, TSHR, CEP43, UNC13C, MTCL1, MCM3AP-AS1, PML, SMAD2, TET1, ATRX, STK31, CD40,
ITPR2, NOTCH2, ZNF423, GRIA3, SMC2, RECQL4, ADGRG4, NCOA3, EIF2B5, CDK11B, MAML3, SMARCA4, CACNB2, ILK, DST, ETV1, FANCD2, TMEM123, RANBP17, KAT7, MAF, CATSPERB, KLK7, PDE4DIP, ANAPC5,
EDN1, NLRP1, NPR1, CUBN, AIFM3, TLE1, DACH1, MAPKAPK3, FZD1, CNTRL, AAK1, PRKG1, MAP3K14, AKAP12, TP63, NUP98, LPP, MAP2K6, NCAM1, HEPH, VEGFC, PCM1, NUP214, TTBK1, FBLN5,
BRD2, FLI1, HSP90B1, PLAG1, PIK3R2, WBP4, MAP3K4, PTPRC, GRIN2A, CREB3L2, RASGRF1, PGR, MAP2K1, CRYBG1, TRPS1, MMP1, TGFB2, HDAC4, CHD1, KMT2C, ADAM28, CNTN6
